microRNA set: IFT172
Species: Homo sapiens
Database: miEAA, miRTarBase mature

microRNAs (1):
- hsa-miR-92a-3p
